# iminoglycinuria

Organism: Saccharomyces cerevisiae S288C
Source: Alliance of Genome Resources disease annotations
Evidence codes: IEA electronic annotation

A renal tubular transport disease characterized by impaired renal tube reabsorption of proline, hydroxyproline and glycine and elevated urine levels of the imino acids and glycine that has material basis in homozygous mutation in SLC36A2 on chromosome 5q33.1 combined with either heterozygous mutation in SLC6A20 gene on chromosome 3p21.31 or homozygous mutation in SLC6A19 on chromosome 5p15.33.

Associated genes (1):
- AVT4 (Avt4p): implicated via orthology, IEA based on SLC36A2 (Hsa)

Identifier: DOID:0112265
Parent terms: is a digenic disease; is a renal tubular transport disease
